PMC7061489-NIHMS1529571-supplement-1529571 Supp Tab2.xlsx-stomach DEGs down-Unnamed 4
Homo sapiens, Enrichr library Rummagene signatures

Study: PMC7061489
Set type: gene sets mined from supplementary tables of open-access papers
Resource: https://rummagene.com/

Labelled down (274):
SSR4, EPHB2, DEPP1, SNPH, GSTA2, CSF2RB, WFDC2, AXIN2, NMUR2, PRRX1, NECAB2, TSPAN2, CCHCR1, CAPN9, BMF, FABP1, CXCL5, SULF1, GPX7, FFAR1, CD5, CYP4X1, ENTPD8, SLC38A3, TM4SF20,
APOC1, SERPINA3, PRAP1, LTB, THBS1, SCG5, CPXM2, TPPP3, TMEM139, NUDT2, PLCG2, UGT1A6, NLRP2, CSTB, MUC20, LRP4, LIPG, PRSS2, VPREB3, DPP4, SLFN11, IL16, CD48, TNFAIP8, SYT4,
CD22, FCAMR, PMM1, BTK, PRSS1, DPP7, GSTA1, ICAM2, CDH17, SLC26A3, NEURL3, GDA, CHRNA5, CMTM7, CD180, ETV1, PNLIPRP2, FCRL3, PAX6, EDN1, CPNE7, HMGCLL1, HDAC9, TMPRSS15, BASP1,
CCK, SNRNP25, PRSS3P2, DUOXA2, NLRP7, CABLES1, ALDOC, CHRDL2, TCL1A, CYP1B1, SLC38A5, LGALS9C, GCK, JSRP1, CXCL1, VTCN1, PTPRCAP, ODAM, COL22A1, ISL1, DOK3, LGALS9B, LGALS2, MMP7, SLC26A7,
CTRB1, ALOX5, NQO2, RNF186, GPRC5C, CXCL2, KLK11, NOXO1, RPS27, PSCA, DAB1, HLA-DQB2, ARX, REG3A, FCER2, PRSS3, SCNN1G, AKR1C4, CD79B, KIT, LCN2, LGALS9, CLRN3, PRPH, IRF4,
TNFRSF18, TNFRSF17, CYBA, GHRH, MGAM, NDUFB2, CD79A, TDRD1, FCRL5, GABRP, GPR15, SUCNR1, AOX1, PLA2G2D, AKR1C3, TM4SF4, BLK, CD83, SLC6A12, CD19, PIRT, KCNK16, PCSK1N, SPIB, PLEKHB1,
RAB6B, CES1P1, SFRP2, LTF, DMBT1, RFTN1, RTN1, FCN1, POLR3K, MAB21L4, MYBPC2, CA8, RAC2, C3, PIR, FGFBP1, SLC5A1, CES1, NDUFA6, TMEM37, CLTRN, CELA2A, OLFM4, CD27, DUOX1,
FUT2BP, PDZK1P1, FCN2, BPIFB1, HLA-DQB1, LHPP, ARHGEF37, CLPS, SCNN1B, CXCL3, SLC26A9, TMEM151A, TMED6, MIF, CALY, TMEM63C, GSTA3, SYCN, PAX5, MS4A1, FCRLA, KLHL6, HLA-DQA1, IRAG2, CA1,
MEP1A, PDZK1, S100A9, HEPACAM2, KCNMA1, HLA-DQA2, MYBPC1, CGA, SEC14L4, PNPLA3, AKR1C2, CR2, STAP1, CCL20, MT1X, UCP2, CHCHD10, GSTA5, MEI1, IGLL5, PTGDS, REG3G, VCAM1, KLK1, DUOX2,
CHGB, GPA33, SAMD5, FAM43A, PNLIP, IGLL1, SLC6A19, GPR142, PPP1R14D, AKR1C1, A4GNT, SLFN13, BEND3, ZC3H12D, POU2F2, HAP1, FAM3D, DERL3, KIAA0319, CDX2, ASRGL1, CA12, SEMA5A, PLEKHG6, CCL24,
NCF4, EEF1A2, CRELD2, CCL19, CXCL13, ADAMDEC1, CEL, SLC34A2, TPSAB1, CYP1A1, FUT2, MT2A, CTRB2, MMP9, TENT5C, ZG16B, CDX1, HBD, HBB, TPSB2, CELA2B, CXCL6, EPHX3, SLAMF7
